# Urinary incontinence

Organism: Homo sapiens
Source: Human Phenotype Ontology gene annotations

Loss of the ability to control the urinary bladder leading to involuntary urination.

Genes with this phenotype in their diseases (165):
- FUZ: neural tube defects, susceptibility to (OMIM:182940)
- KMT2B: intellectual developmental disorder, autosomal dominant 68 (OMIM:619934, 1/1)
- SLC20A2: basal ganglia calcification, idiopathic, 1 (OMIM:213600)
- DKK1: Arnold-Chiari malformation type I (ORPHA:268882, occasional)
- SMARCE1: Meningioma (ORPHA:2495, very rare)
- HS6ST2: Paganini-Miozzo syndrome (OMIM:301025, 2/2)
- SPAST: hereditary spastic paraplegia 4 (OMIM:182601)
- ALMS1: Alström syndrome (ORPHA:64, occasional)
- BNC2: Posterior urethral valve (ORPHA:93110, occasional); lower urinary tract obstruction, congenital (OMIM:618612, 2/10)
- VANGL2: neural tube defects, susceptibility to (OMIM:182940)
- GABRB3: Childhood absence epilepsy (ORPHA:64280, very rare)
- SLC44A1 (solute carrier family 44 member 1): neurodegeneration, childhood-onset, with ataxia, tremor, optic atrophy, and cognitive decline (OMIM:618868, 4/4)
- FLVCR1: posterior column ataxia-retinitis pigmentosa syndrome (OMIM:609033)
- ATXN2 (ataxin 2): spinocerebellar ataxia type 2 (OMIM:183090, 1/3)
- HTRA1: cerebral arteriopathy, autosomal recessive, with subcortical infarcts and leukoencephalopathy 2 (OMIM:600142, 1/1)
- POT1: cerebroretinal microangiopathy with calcifications and cysts 3 (OMIM:620368, 1/1)
- MTMR14: Autosomal dominant centronuclear myopathy (ORPHA:169189, occasional)
- MYORG: basal ganglia calcification, idiopathic, 1 (OMIM:213600)
- ATP13A2: Kufor-Rakeb syndrome (ORPHA:306674, frequent); Juvenile amyotrophic lateral sclerosis (ORPHA:300605, occasional)
- EIF2AK2: leukoencephalopathy, developmental delay, and episodic neurologic regression syndrome (OMIM:618877, 1/9)
- DNM2: Autosomal dominant centronuclear myopathy (ORPHA:169189, occasional)
- UBQLN2: Juvenile amyotrophic lateral sclerosis (ORPHA:300605, occasional)
- XPR1: basal ganglia calcification, idiopathic, 1 (OMIM:213600)
- NAA60: basal ganglia calcification, idiopathic, 1 (OMIM:213600)
- GAA: glycogen storage disease II (OMIM:232300, 1/1)
- IGHMBP2 (immunoglobulin mu DNA binding protein 2): autosomal recessive distal spinal muscular atrophy 1 (OMIM:604320)
- SLC9A6: Christianson syndrome (OMIM:300243)
- COPB1: Baralle-Macken syndrome (OMIM:619255, 2/6)
- ALDH18A1: autosomal recessive complex spastic paraplegia type 9B (OMIM:616586, 4/6); hereditary spastic paraplegia 9A (OMIM:601162, 2/16); Autosomal dominant spastic paraplegia type 9A (ORPHA:447753, occasional)
- RETREG1: neuropathy, hereditary sensory and autonomic, type 2B (OMIM:613115)
- CHRNA4: Sleep-related hypermotor epilepsy (ORPHA:98784, occasional)
- FGFR3: severe achondroplasia-developmental delay-acanthosis nigricans syndrome (OMIM:616482, 1/4)
- GABRG2: Childhood absence epilepsy (ORPHA:64280, very rare)
- CYP7B1: hereditary spastic paraplegia 5A (OMIM:270800, 10/16)
- STUB1: spinocerebellar ataxia 48 (OMIM:618093, 3/9)
- TYROBP: polycystic lipomembranous osteodysplasia with sclerosing leukoencephalopathy 1 (OMIM:221770)
- UBAP1: Autosomal dominant spastic paraplegia type 12 (ORPHA:100993, frequent)
- AKT1: Meningioma (ORPHA:2495, very rare)
- TOP2B (DNA topoisomerase II beta): B-cell immunodeficiency, distal limb anomalies, and urogenital malformations (OMIM:609296, 1/1)
- RNF170: spastic paraplegia 85, autosomal recessive (OMIM:619686, 2/9)
- CHRNA2: Sleep-related hypermotor epilepsy (ORPHA:98784, occasional)
- FA2H: hereditary spastic paraplegia 35 (OMIM:612319, occasional); Autosomal recessive spastic paraplegia type 35 (ORPHA:171629, occasional)
- TBCD: Early-onset progressive diffuse brain atrophy-microcephaly-muscle weakness-optic atrophy syndrome (ORPHA:496641, occasional); early-onset progressive diffuse brain atrophy-microcephaly-muscle weakness-optic atrophy syndrome (OMIM:617193, 2/7)
- KY: myofibrillar myopathy 7 (OMIM:617114, 1/1)
- TREM2: polycystic lipomembranous osteodysplasia with sclerosing leukoencephalopathy 1 (OMIM:221770)
- BIN1: Autosomal dominant centronuclear myopathy (ORPHA:169189, occasional)
- VANGL1 (VANGL planar cell polarity protein 1): neural tube defects, susceptibility to (OMIM:182940)
- HLA-DQB1: multiple sclerosis (OMIM:126200)
- BORCS8: neurodegeneration, infantile-onset, with optic atrophy and brain abnormalities (OMIM:620987, 1/1)
- GALNT2: congenital disorder of glycosylation, type iit (OMIM:618885)
- SUFU: Meningioma (ORPHA:2495, very rare)
- ATXN8: Spinocerebellar ataxia type 8 (ORPHA:98760, occasional)
- MYF6: Autosomal dominant centronuclear myopathy (ORPHA:169189, occasional)
- GGT1: gamma-glutamyl transpeptidase deficiency (OMIM:231950, 2/2)
- SYNE1: Autosomal recessive ataxia, Beauce type (ORPHA:88644, occasional); Juvenile amyotrophic lateral sclerosis (ORPHA:300605, occasional)
- SPG11: amyotrophic lateral sclerosis type 5 (OMIM:602099, 1/23); Juvenile amyotrophic lateral sclerosis (ORPHA:300605, occasional); hereditary spastic paraplegia 11 (OMIM:604360)
- DPH5: neurodevelopmental disorder with short stature, prominent forehead, and feeding difficulties (OMIM:620070, 2/4)
- FRMD5: neurodevelopmental disorder with eye movement abnormalities and ataxia (OMIM:620094, 1/8)
- ZEB2: Mowat-Wilson syndrome due to a ZEB2 point mutation (ORPHA:261552, frequent); Mowat-Wilson syndrome due to monosomy 2q22 (ORPHA:261537, frequent)
- ACBD6: neurodevelopmental disorder with progressive movement abnormalities (OMIM:620785, 13/23)
- BAP1: Meningioma (ORPHA:2495, very rare)
- KCND3: Spinocerebellar ataxia type 19/22 (ORPHA:98772, frequent)
- TBXT (T-box transcription factor T): neural tube defects, susceptibility to (OMIM:182940)
- TRAF7: Meningioma (ORPHA:2495, very rare)
- FMR1 (fragile X messenger ribonucleoprotein 1): fragile X-associated tremor/ataxia syndrome (OMIM:300623)
- ATL1: hereditary spastic paraplegia 3A (OMIM:182600)
- ALDH3A2: Sjögren-Larsson syndrome (ORPHA:816, very rare)
- NEFL: Charcot-Marie-Tooth disease type 1F (ORPHA:101085, occasional)
- TBP: spinocerebellar ataxia type 17 (OMIM:607136)
- HPSE2: Urofacial syndrome (ORPHA:2704, frequent)
- NIPA1: Autosomal dominant spastic paraplegia type 6 (ORPHA:100988, occasional); hereditary spastic paraplegia 6 (OMIM:600363)
- SLC1A4: Spastic tetraplegia-thin corpus callosum-progressive postnatal microcephaly syndrome (ORPHA:447997, occasional)
- DDHD2: hereditary spastic paraplegia 54 (OMIM:615033, 4/12)
- RYR1: Autosomal dominant centronuclear myopathy (ORPHA:169189, occasional)
- DNMT1: Autosomal dominant cerebellar ataxia-deafness-narcolepsy syndrome (ORPHA:314404, occasional)
- KCNC3: Spinocerebellar ataxia type 13 (ORPHA:98768, occasional)
- SPTLC1: Juvenile amyotrophic lateral sclerosis (ORPHA:300605, occasional)
- HEXB: Sandhoff disease, juvenile form (ORPHA:309162, occasional); Sandhoff disease (OMIM:268800)
- ERLIN1: Juvenile amyotrophic lateral sclerosis (ORPHA:300605, occasional)
- CRH: Sleep-related hypermotor epilepsy (ORPHA:98784, occasional)
- PPFIA3: PPFIA3-related neurodevelopmental disorder (OMIM:621122, 1/2)
- GBA2: Autosomal recessive cerebellar ataxia with late-onset spasticity (ORPHA:352641, occasional); Autosomal recessive spastic paraplegia type 46 (ORPHA:320391, occasional); hereditary spastic paraplegia 46 (OMIM:614409)
- ALS2: Juvenile amyotrophic lateral sclerosis (ORPHA:300605, occasional); amyotrophic lateral sclerosis type 2, juvenile (OMIM:205100, 1/3); infantile-onset ascending hereditary spastic paralysis (OMIM:607225)
- CFAP43: normal pressure hydrocephalus (OMIM:236690)
- CAPN1: autosomal recessive spastic paraplegia type 76 (OMIM:616907, 2/8)
- RTN2: hereditary spastic paraplegia 12 (OMIM:604805, 11/13); Autosomal dominant spastic paraplegia type 12 (ORPHA:100993, frequent)
- SPTLC2: Juvenile amyotrophic lateral sclerosis (ORPHA:300605, occasional)
- SLC12A3 (solute carrier family 12 member 3): Gitelman syndrome (ORPHA:358, very rare)
- IFT57: orofaciodigital syndrome 18 (OMIM:617927)
- TTR: amyloidosis, hereditary systemic 1 (OMIM:105210)
- ZFYVE26: hereditary spastic paraplegia 15 (OMIM:270700)
- ZMYM2: neurodevelopmental-craniofacial syndrome with variable renal and cardiac abnormalities (OMIM:619522, 1/19)
- SMO: Meningioma (ORPHA:2495, very rare)
- LRIG2: Urofacial syndrome (ORPHA:2704, frequent)
- ZC4H2: Wieacker-Wolff syndrome, female-restricted (OMIM:301041)
- PDGFB: basal ganglia calcification, idiopathic, 1 (OMIM:213600); Meningioma (ORPHA:2495, very rare)
- JAM2 (junctional adhesion molecule 2): basal ganglia calcification, idiopathic, 1 (OMIM:213600)
- SPG7: hereditary spastic paraplegia 7 (OMIM:607259, 1/3)
- PEX11B: peroxisome biogenesis disorder 14B (OMIM:614920)
- HPS6: Hermansky-Pudlak syndrome 6 (OMIM:614075, 1/4)
- NGF: hereditary sensory and autonomic neuropathy type 5 (OMIM:608654, 1/3)
- ARSA: Metachromatic leukodystrophy, adult form (ORPHA:309271, occasional); Metachromatic leukodystrophy, juvenile form (ORPHA:309263, frequent); Metachromatic leukodystrophy, late infantile form (ORPHA:309256, frequent); 1 more
- CLCNKB: Gitelman syndrome (ORPHA:358, very rare)
- ABCD1: Adrenomyeloneuropathy (ORPHA:139399, occasional); adrenoleukodystrophy (OMIM:300100)
- TARDBP: Juvenile amyotrophic lateral sclerosis (ORPHA:300605, occasional)
- GNE: Juvenile amyotrophic lateral sclerosis (ORPHA:300605, occasional)
- MYO1H (myosin IH): central hypoventilation syndrome, congenital, 2, and autonomic dysfunction (OMIM:619482, 1/3)
- RSRC1: intellectual developmental disorder, autosomal recessive 70 (OMIM:618402, 4/4)
- COG5: COG5-CDG (ORPHA:263487, occasional)
- VPS13C: autosomal recessive early-onset Parkinson disease 23 (OMIM:616840, 1/3)
- AP5Z1: hereditary spastic paraplegia 48 (OMIM:613647, 1/2); Autosomal recessive spastic paraplegia type 48 (ORPHA:306511, frequent)
- SORD (sorbitol dehydrogenase): Juvenile amyotrophic lateral sclerosis (ORPHA:300605, occasional)
- SACS: Autosomal recessive spastic ataxia of Charlevoix-Saguenay (ORPHA:98, frequent)
- CACNA1H: Childhood absence epilepsy (ORPHA:64280, very rare)
- DEPDC5: Sleep-related hypermotor epilepsy (ORPHA:98784, occasional)
- PDGFRB: basal ganglia calcification, idiopathic, 1 (OMIM:213600)
- HLA-DRB1: multiple sclerosis (OMIM:126200)
- TERT: Meningioma (ORPHA:2495, very rare)
- CPT1C: Autosomal dominant spastic paraplegia type 73 (ORPHA:444099, frequent)
- SMARCB1: Meningioma (ORPHA:2495, very rare)
- FRYL: Pan-Chung-Bellen syndrome (OMIM:621049, 1/1)
- HACE1 (HECT domain and ankyrin repeat containing E3 ubiquitin protein ligase 1): Spastic paraplegia-severe developmental delay-epilepsy syndrome (ORPHA:464282, occasional)
- MNX1: Currarino triad (OMIM:176450)
- ATXN8OS: Spinocerebellar ataxia type 8 (ORPHA:98760, occasional)
- PRDM8: early-onset Lafora body disease (OMIM:616640)
- CACNA1G: Spinocerebellar ataxia type 42 (ORPHA:458803, occasional); spinocerebellar ataxia type 42 (OMIM:616795, 2/14)
- TRMT2B: Juvenile amyotrophic lateral sclerosis (ORPHA:300605, occasional)
- GJC2: hereditary spastic paraplegia 44 (OMIM:613206, 1/3)
- NEXMIF: X-linked intellectual disability, Cantagrel type (OMIM:300912, 1/1)
- KIF5A: hereditary spastic paraplegia 10 (OMIM:604187)
- SIGMAR1: Juvenile amyotrophic lateral sclerosis (ORPHA:300605, occasional)
- SQSTM1: neurodegeneration with ataxia, dystonia, and gaze palsy, childhood-onset (OMIM:617145, 3/9)
- PSAP: metachromatic leukodystrophy due to saposin B deficiency (OMIM:249900); Metachromatic leukodystrophy, adult form (ORPHA:309271, occasional); Metachromatic leukodystrophy, juvenile form (ORPHA:309263, frequent); 1 more
- CHRNB2: Sleep-related hypermotor epilepsy (ORPHA:98784, occasional)
- CABP4 (calcium binding protein 4): Sleep-related hypermotor epilepsy (ORPHA:98784, occasional)
- COQ2: multiple system atrophy (OMIM:146500)
- TRIO: Micrognathia-recurrent infections-behavioral abnormalities-mild intellectual disability syndrome (ORPHA:476126, occasional)
- FUS: Juvenile amyotrophic lateral sclerosis (ORPHA:300605, occasional)
- HMBS: acute intermittent porphyria (autosomal dominant) (OMIM:176000); Acute intermittent porphyria (ORPHA:79276, very rare)
- CHMP2B: frontotemporal dementia and/or amyotrophic lateral sclerosis 7 (OMIM:600795)
- GBE1: Adult polyglucosan body disease (ORPHA:206583, very frequent); adult polyglucosan body disease (OMIM:263570, 7/7)
- GALC: Adult Krabbe disease (ORPHA:206448, very rare)
- NOTCH3: cerebral arteriopathy, autosomal dominant, with subcortical infarcts and leukoencephalopathy, type 1 (OMIM:125310, 3/9); autosomal recessive cerebral arteriopathy with subcortical infarcts and leukoencephalopathy 1 (OMIM:621295, 2/2)
- SCN9A: channelopathy-associated congenital insensitivity to pain, autosomal recessive (OMIM:243000)
- ADNP: Helsmoortel-Van der Aa syndrome (ORPHA:404448, very frequent)
- MORC2: Charcot-Marie-Tooth disease axonal type 2Z (OMIM:616688, occasional); Autosomal dominant Charcot-Marie-Tooth disease type 2Z (ORPHA:466768, very rare)
- PIK3CA: Meningioma (ORPHA:2495, very rare)
- WASHC5: Autosomal dominant spastic paraplegia type 8 (ORPHA:100989, frequent); hereditary spastic paraplegia 8 (OMIM:603563)
- AUH (AU RNA binding methylglutaconyl-CoA hydratase): 3-methylglutaconic aciduria type 1 (OMIM:250950)
- TRPV4: Charcot-Marie-Tooth disease axonal type 2C (OMIM:606071)
- FARS2: Autosomal recessive spastic paraplegia type 77 (ORPHA:466722, occasional)
- NF2 (NF2, moesin-ezrin-radixin like (MERLIN) tumor suppressor): Meningioma (ORPHA:2495, very rare)
- HSPD1: hereditary spastic paraplegia 13 (OMIM:605280); Autosomal dominant spastic paraplegia type 13 (ORPHA:100994, frequent)
- ATXN10: spinocerebellar ataxia type 10 (OMIM:603516)
- NOTCH2NLC: neuronal intranuclear inclusion disease (OMIM:603472, 22/52)
- PANK2: pantothenate kinase-associated neurodegeneration (OMIM:234200)
- KCNT1: Sleep-related hypermotor epilepsy (ORPHA:98784, occasional)
- ARX: intellectual disability, X-linked, with or without seizures, ARX-related (OMIM:300419, 2/4)
- TIMM50: 3-methylglutaconic aciduria type 9 (OMIM:617698, very rare); 3-methylglutaconic aciduria type 9 (ORPHA:505216, occasional)
- JRK: Childhood absence epilepsy (ORPHA:64280, very rare)
- SBF1: Charcot-Marie-Tooth disease type 4B3 (OMIM:615284, occasional)
- VCP: Adult-onset distal myopathy due to VCP mutation (ORPHA:329478, occasional)
- FITM2: Siddiqi syndrome (OMIM:618635, 1/5)
- GABRA1 (gamma-aminobutyric acid type A receptor subunit alpha1): Childhood absence epilepsy (ORPHA:64280, very rare)
- CST3: autosomal dominant adult-onset leukodystrophy without amyloid angiopathy (OMIM:621214, 1/1)

Genes in whose patients this phenotype was looked for and not seen (2):
- SLC9A6 : X-linked female-restricted neurodegenerative disorder with Parkinsonism and cognitive impairment (OMIM:301142, 0/1)
- ERLIN2 (ER lipid raft associated 2): spastic paraplegia 18a, autosomal dominant (OMIM:620512, 0/5)

Identifier: HP:0000020
Synonyms: Bladder incontinence; Loss of bladder control
Parent terms: is a Functional abnormality of the bladder; is a Impaired continence
Child terms with annotated genes: Stress urinary incontinence (1)
